Set: hsa-miR-3945
Species: Homo sapiens
Database: Harmonizome dataset TargetScan Predicted Conserved microRNA Targets
Link: http://www.targetscan.org/cgi-bin/targetscan/vert_70/targetscan.cgi?mirg=hsa-miR-3945
Set type: microRNA
Association: target gene-microRNA associations predicted using conserved miRNA seed sequences
Measurement: association by computational motif search

Genes (89):
- FNDC3B (fibronectin type III domain containing 3B)
- TRMT13 (tRNA methyltransferase 13)
- ORC5 (origin recognition complex subunit 5)
- PPHLN1 (periphilin 1)
- CCDC178 (coiled-coil domain containing 178)
- CTNND1 (catenin delta 1)
- RAB11FIP1 (RAB11 family interacting protein 1)
- TRIM66 (tripartite motif containing 66)
- ZBTB14 (zinc finger and BTB domain containing 14)
- PCYT1B (phosphate cytidylyltransferase 1B, choline)
- GABRG2 (gamma-aminobutyric acid type A receptor subunit gamma2)
- CHML (CHM like Rab escort protein)
- ICAM1 (intercellular adhesion molecule 1)
- SYNPO2L (synaptopodin 2 like)
- NOTCH4 (notch receptor 4)
- KBTBD2 (kelch repeat and BTB domain containing 2)
- KCNS2 (potassium voltage-gated channel modifier subfamily S member 2)
- DNAJC3 (DnaJ heat shock protein family (Hsp40) member C3)
- EMX2 (empty spiracles homeobox 2)
- PRC1 (protein regulator of cytokinesis 1)
- FGF19 (fibroblast growth factor 19)
- NFATC4 (nuclear factor of activated T cells 4)
- TCF12 (transcription factor 12)
- BBS1 (Bardet-Biedl syndrome 1)
- RERG (RAS like estrogen regulated growth inhibitor)
- NT5E (5'-nucleotidase ecto)
- LIN54 (lin-54 DREAM MuvB core complex component)
- BIRC6 (baculoviral IAP repeat containing 6)
- HNRNPD (heterogeneous nuclear ribonucleoprotein D)
- RIC8B (RIC8 guanine nucleotide exchange factor B)
- SLC24A4 (solute carrier family 24 member 4)
- CDC42BPA (CDC42 binding protein kinase alpha)
- SEPTIN3 (septin 3)
- CACNA1C (calcium voltage-gated channel subunit alpha1 C)
- ZFAND5 (zinc finger AN1-type containing 5)
- FOXG1 (forkhead box G1)
- YWHAQ (tyrosine 3-monooxygenase/tryptophan 5-monooxygenase activation protein theta)
- SMARCA5 (SNF2 related chromatin remodeling ATPase 5)
- TSHZ1 (teashirt zinc finger homeobox 1)
- TCERG1L (transcription elongation regulator 1 like)
- CUL4B (cullin 4B)
- XKR6 (XK related 6)
- ATG2B (autophagy related 2B)
- ATP2B4 (ATPase plasma membrane Ca2+ transporting 4)
- PHTF1 (putative homeodomain transcription factor 1)
- SAMD12 (sterile alpha motif domain containing 12)
- AGPS (alkylglycerone phosphate synthase)
- GDF11 (growth differentiation factor 11)
- XPO1 (exportin 1)
- RNF141 (ring finger protein 141)
- KPNA4 (karyopherin subunit alpha 4)
- SLAIN2 (SLAIN family member 2)
- HTT (huntingtin)
- JOSD1 (Josephin domain containing 1)
- CARD17P (caspase recruitment domain family member 17, pseudogene)
- ESRRA (estrogen related receptor alpha)
- TFB1M (transcription factor B1, mitochondrial)
- RUNX1T1 (RUNX1 partner transcriptional co-repressor 1)
- SKI (SKI proto-oncogene)
- TMED5 (transmembrane p24 trafficking protein 5)
- TRIM2 (tripartite motif containing 2)
- CASC3 (CASC3 exon junction complex subunit)
- HS6ST1 (heparan sulfate 6-O-sulfotransferase 1)
- ARF3 (ARF GTPase 3)
- INO80D (INO80 complex subunit D)
- JPH4 (junctophilin 4)
- ATXN7L3B (ataxin 7 like 3B)
- NLGN2 (neuroligin 2)
- MAGI1 (membrane associated guanylate kinase, WW and PDZ domain containing 1)
- STAC2 (SH3 and cysteine rich domain 2)
- MGME1 (mitochondrial genome maintenance exonuclease 1)
- CSRNP3 (cysteine and serine rich nuclear protein 3)
- HTR2C (5-hydroxytryptamine receptor 2C)
- HNRNPU (heterogeneous nuclear ribonucleoprotein U)
- KDM7A (lysine demethylase 7A)
- NUCKS1 (nuclear casein kinase and cyclin dependent kinase substrate 1)
- WWC1 (WW and C2 domain containing 1)
- ATXN7L3 (ataxin 7 like 3)
- KCNA1 (potassium voltage-gated channel subfamily A member 1)
- NRP2 (neuropilin 2)
- LHFPL4 (LHFPL tetraspan subfamily member 4)
- BRWD3 (bromodomain and WD repeat domain containing 3)
- NFIA (nuclear factor I A)
- MCTS1 (MCTS1 re-initiation and release factor)
- RAB3B (RAB3B, member RAS oncogene family)
- RC3H1 (ring finger and CCCH-type domains 1)
- ADARB2 (adenosine deaminase RNA specific B2 (inactive))
- SYNGAP1 (synaptic Ras GTPase activating protein 1)
- HIF1AN (hypoxia inducible factor 1 subunit alpha inhibitor)
